Relations of Homo sapiens RGS18 in curated interaction databases, through Pathway Commons

RGS18 interacts with APP (BioGRID) [PMID 21832049]; GNAI1 (BioGRID/HPRD) [PMID 11955952]; GNAI2 (BioGRID/HPRD) [PMID 11955952]; GNAI3 (BioGRID/HPRD) [PMID 11563974, 11955952]; GNAQ (BioGRID/HPRD) [PMID 11955952]; LMNA (BioGRID) [PMID 24623722].